Organism: Gallus gallus
Source: Gene Ontology annotations
Aspect: cellular component
Evidence codes: IBA biological aspect of ancestor; IEA electronic annotation; ISS sequence or structural similarity

Genes annotated directly (7):
- QARS (glutaminyl-tRNA synthetase): part of, IBA; IEA
- CHST4 (carbohydrate sulfotransferase 4): part of, IBA; IEA
- LARS (leucyl-tRNA synthetase): part of, IEA
- EEF1E1 (eukaryotic translation elongation factor 1 epsilon 1): part of, IEA; IBA
- EPRS (glutamyl-prolyl-tRNA synthetase): part of, IBA; IEA
- RARS (arginyl-tRNA synthetase): part of, IEA; ISS
- IARS (isoleucyl-tRNA synthetase): part of, IEA

GO term: aminoacyl-tRNA synthetase multienzyme complex
A multienzyme complex found in all multicellular eukaryotes composed of eight proteins with aminoacyl-tRNA synthetase activities (abbreviated as: ArgRS, AspRS, GluProRS, GlnRS, IleRS, LeuRS, LysRS, MetRS where RS is the enzyme, preceded by the amino acid it uses as a substrate) as well as three non-synthetase proteins (p43, p38, and p18) with diverse functions. Several of these subunits are known dimers, so the total polypeptide count in the multisynthetase complex is at least fifteen. All of the enzymes in this assembly catalyze the same reaction, the covalent attachment of an amino acid to either the 2'- or 3'-hydroxyl of the 3'-terminal adenosine of tRNA, but using different substrates.
Identifier: GO:0017101
Synonyms: aminoacyl-tRNA synthetase complex; multisynthetase complex
Parent terms: is a intracellular protein-containing complex; is a catalytic complex
